Organism: Homo sapiens
Source: Harmonizome dataset HMDB Metabolites of Enzymes
Set type: metabolite
Association: protein-metabolite associations by manual literature curation
Measurement: association by literature curation

Genes (34):
- CD36 (CD36 molecule (CD36 blood group))
- PNLIP (pancreatic lipase)
- APOA1 (apolipoprotein A1)
- CPT1A (carnitine palmitoyltransferase 1A)
- APOE (apolipoprotein E)
- CEL (carboxyl ester lipase)
- SLC27A1 (solute carrier family 27 member 1)
- MOGAT2 (monoacylglycerol O-acyltransferase 2)
- PNPLA3 (patatin like domain 3, 1-acylglycerol-3-phosphate O-acyltransferase)
- APOA4 (apolipoprotein A4)
- DGAT1 (diacylglycerol O-acyltransferase 1)
- LIPA (lipase A, lysosomal acid type)
- APOA5 (apolipoprotein A5)
- PLB1 (phospholipase B1)
- MOGAT3 (monoacylglycerol O-acyltransferase 3)
- PNLIPRP2 (pancreatic lipase related protein 2 (gene/pseudogene))
- LIPF (lipase F, gastric type)
- CETP (cholesteryl ester transfer protein)
- LPL (lipoprotein lipase)
- CES1 (carboxylesterase 1)
- P4HB (prolyl 4-hydroxylase subunit beta)
- MTTP (microsomal triglyceride transfer protein)
- PNLIPRP1 (pancreatic lipase related protein 1)
- APOB (apolipoprotein B)
- CPT1B (carnitine palmitoyltransferase 1B)
- LIPC (lipase C, hepatic type)
- CPT2 (carnitine palmitoyltransferase 2)
- APOC3 (apolipoprotein C3)
- PNPLA4 (patatin like domain 4, phospholipase and triacylglycerol lipase)
- MOGAT1 (monoacylglycerol O-acyltransferase 1)
- LIPG (lipase G, endothelial type)
- DGAT2 (diacylglycerol O-acyltransferase 2)
- MGLL (monoglyceride lipase)
- LIPE (lipase E, hormone sensitive type)

Gene list: TG(22:6(4Z,7Z,10Z,13Z,16Z,19Z)/20:0/22:6(4Z,7Z,10Z,13Z,16Z,19Z))
Link: http://www.hmdb.ca/metabolites/HMDB55901
